Gene list: positive regulation of lipid kinase activity
Species: Homo sapiens
Database: Harmonizome dataset GO Biological Process Annotations 2023
Description: Any process that increases the frequency, rate or extent of lipid kinase activity, the catalysis of the transfer of a phosphate group, usually from ATP, to a simple or complex lipid. (Gene Ontology, GO_0090218)
Link: http://amigo.geneontology.org/amigo/term/GO_0090218
Set type: biological process
Association: gene-biological process associations from curated gene annotations
Measurement: association by literature curation

Genes (31):
- AMBRA1 (autophagy and beclin 1 regulator 1)
- ATG14 (autophagy related 14)
- CCL19 (C-C motif chemokine ligand 19)
- CCL21 (C-C motif chemokine ligand 21)
- CCR7 (C-C motif chemokine receptor 7)
- CD19 (CD19 molecule)
- CD81 (CD81 molecule)
- DGKZ (diacylglycerol kinase zeta)
- EEF1A2 (eukaryotic translation elongation factor 1 alpha 2)
- EPHA8 (EPH receptor A8)
- F2 (coagulation factor II, thrombin)
- FGF2 (fibroblast growth factor 2)
- FGFR3 (fibroblast growth factor receptor 3)
- FGR (FGR proto-oncogene, Src family tyrosine kinase)
- FLT1 (fms related receptor tyrosine kinase 1)
- FLT3 (fms related receptor tyrosine kinase 3)
- IRS1 (insulin receptor substrate 1)
- KIT (KIT proto-oncogene, receptor tyrosine kinase)
- MAPT (microtubule associated protein tau)
- NOD2 (nucleotide binding oligomerization domain containing 2)
- P2RY12 (purinergic receptor P2Y12)
- PDGFB (platelet derived growth factor subunit B)
- PDGFRA (platelet derived growth factor receptor alpha)
- PDGFRB (platelet derived growth factor receptor beta)
- PIK3R4 (phosphoinositide-3-kinase regulatory subunit 4)
- PRKD1 (protein kinase D1)
- PTK2 (protein tyrosine kinase 2)
- PTK2B (protein tyrosine kinase 2 beta)
- TEK (TEK receptor tyrosine kinase)
- TGFB1 (transforming growth factor beta 1)
- TIPE3 (TNF alpha induced protein 8 like 3)
